# peptidyl-tyrosine phosphorylation

Organism: Homo sapiens
Source: miEAA, miRPathDB GO Biological process mature

microRNAs (26):
hsa-miR-148a-3p, hsa-miR-200a-3p, hsa-miR-125b-5p, hsa-miR-206, hsa-miR-145-5p, hsa-miR-429, hsa-miR-203a-3p, hsa-miR-200c-3p, hsa-miR-21-5p, hsa-miR-125b-1-3p, hsa-miR-451a, hsa-miR-199a-3p, hsa-miR-224-5p, hsa-miR-146a-5p, hsa-miR-574-3p, hsa-miR-128-3p, hsa-miR-9-5p, hsa-miR-205-5p, hsa-miR-34c-5p, hsa-miR-1181, hsa-miR-29b-3p, hsa-miR-223-3p, hsa-miR-34a-5p, hsa-miR-125a-5p, hsa-miR-133b,
hsa-miR-200b-3p
